Transcription factor: ESRRA (estrogen related receptor alpha) (part 2 of 2)
Species: Homo sapiens
Database: UniBind robust binding sites
Method: ChIP-seq peaks with a well-placed motif match, within 1000 bases of a transcription start site; from most of the collection's experiments

Genes with a site, most supported first, continued:
SCGB1D2, EEF1G, TUT1, ENSG00000255508, UQCC3, TMEM223, PLAAT4, NAA40, FLRT1, AP000721.2, PLCB3, GPR137, PYGM, SF1, ENSG00000269038, CDC42BPG, MIR194-2HG, SNX15, CDC42EP2, AP000944.1, NEAT1, ENSG00000278144, ENSG00000279243, ENSG00000290061, AP5B1,
EFEMP2, CST6, ENSG00000254596, ZDHHC24, ACTN3, PC, GRK2, POLD4, TBC1D10C, ENSG00000239559, PPP6R3, IGHMBP2, MRPL21, TPCN2, PDE2A, PDE2A-AS1, MIR4692, FCHSD2, AP002761.2, ENSG00000289625, SPCS2, AP003119.1, AP003119.3, NDUFC2, NDUFC2-KCTD14,
USP35, KCTD21, ANKRD42, ANKRD42-DT, SYTL2, AP003059.2, CTSC, LOC101929174, ENSG00000279248, SLC36A4, NPAT, ATM, LOC100132078, PTS, LOC124902826, SIK3, AP000936.1, PAFAH1B2, ENSG00000254678, AP004609.1, BCL9L, MIR4492, ENSG00000288047, TRIM29, SORL1-AS1,
PHB1P17, SPA17, SIAE, TIRAP, ENSG00000224795, AP000911.1, NINJ2, ENSG00000256769, ENSG00000255669, FKBP4, AC005865.2, ENSG00000291189, ENSG00000256748, ENSG00000272921, AC006064.1, LAG3, MIR141, MIR200C, U47924.1, CD163, A2M, BCL2L14, GPRC5A, HEBP1, HTR7P1,
AC023790.2, ARHGDIB, RERG, LMO3, RASSF8, RASSF8-AS1, DNM1L, AC012038.2, PLEKHA8P1, ANO6, ENSG00000289046, LOC124902923, ENSG00000257906, RPAP3, ENSG00000257433, PFKM, DNAJC22, PRPF40B, SMARCD1, AC068987.2, TMDD1, ENSG00000257137, LINC00592, KRT7-AS, KRT87P,
KRT73, ENSG00000257389, KRT8, SLC61A1, AAAS, ENSG00000273658, PCBP2-OT1, TARBP2, MAP3K12, RNU7-40P, BAZ2A, MIR616, LOC128125814, MBD6, TSFM, ENSG00000243024, RNU6ATAC42P, AC078777.1, RAB3IP, ENSG00000258077, ENSG00000257835, ENSG00000242850, DUSP6, AC024909.1, ATP2B1,
ATP2B1-AS1, LOC105369908, AC025265.2, NT5DC3, ENSG00000257327, C12orf75-AS1, SART3, ISCU, GIT2, ANKRD13A, ATP2A2, ENSG00000289311, VHRT, ATXN2, ATXN2-AS, DDX54, RITA1, TPCN1, SLC8B1, AC009803.2, LOC105370024, PRKAB1, RNU4-2, RNF10, LOC128071547,
HPD, LRRC43, ENSG00000252192, SBNO1-AS1, SNRNP35, AC145423.3, ENSG00000255965, ENSG00000279071, LINC02372, LOC105370061, ENSG00000256906, AC140118.1, ENSG00000280150, SAP18, LOC124900339, FGF9, ENSG00000289860, MIPEP, PCOTH, AL160035.1, ENSG00000232117, FRY, AL138708.1, STARD13-AS, LINC00445,
ENSG00000215483, MRPS31, MTRF1, DNAJC15, ENSG00000230731, TPT1, ENSG00000170919, Metazoa_SRP, RUBCNL, SUCLA2, NEK3, DIAPH3, COMMD6, OBI1, LINC01038, ABCC4, ENSG00000234267, PCCA, ENSG00000274605, MIR2681, F10-AS2, ADPRHL1, LOC101929718, NDRG2, AL161668.4,
MIR6717, RNASE7, TMEM253, ABHD4, AC243965.2, OXA1L, OXA1L-DT, LRP10, RBM23, ENSG00000237054, PRMT5, PRMT5-DT, PRKD1, AL355112.1, AL352984.1, SPTSSA, SLC25A21, SLC25A21-AS1, RNU6-886P, SEC23A, SEC23A-AS1, LRFN5, L2HGDH, DMAC2L, FERMT2,
AL352979.4, FBXO34, RPL7AP4, ARMH4, ENSG00000289290, TMEM229B, VTI1B, SUSD6, RN7SL683P, AL049780.2, FLVCR2, AF111169.2, ENSG00000288762, GTF2A1, GTF2A1-AS1, FOXN3-AS2, RN7SKP107, TRIP11, RIN3, UBR7, GON7, SERPINA5, LOC124903372, ENSG00000258504, AL157871.6,
MIR654, MIR300, MIR376B, MIR376A2, MIR376A1, MIR539, MIR487B, MIR889, HSP90AA1, ZNF839, KLC1, PPP1R13B-DT, KIF26A, ENSG00000258748, ENSG00000289840, JAG2, IGHV3-35, IGHV8-51-1, ENSG00000259098, UBE3A, FMN1, ENSG00000137843, RHOV, ENSG00000274798, SERF2,
MIR1282, RN7SKP101, LOC124900354, USP8, TMOD3, ENSG00000259709, GCOM1, MYZAP, ENSG00000289948, FAM81A, TLN2, TPM1, PPIB, RBPMS2, MTFMT, CLPX, CORO2B, AC027088.2, ENSG00000259191, STRA6, AC023300.1, RPP25, PPCDC, CIB2, SKIC8,
AC090607.5, HYKK, AC016705.3, RPS17, ENSG00000278013, ENSG00000284803, AP3B2, ZSCAN2, SEC11A, RN7SL363P, FURIN, UNC45A, AC091544.4, ENSG00000259341, MEF2A, DECR2, RHOT2, FBXL16, MIR662, UQCC4, MAPK8IP3, HAGH, FAHD1, RAB26, ZG16B,
PRSS22, AC003965.2, ENSG00000289222, FLYWCH1, ENSG00000288935, MGRN1, USP7, RNA5SP404, GRIN2A, AC010333.3, XYLT1, COQ7, COQ7-DT, ENSG00000261759, SYT17, LOC124903658, VPS35L, ENSG00000263237, USP31, COG7, LOC124903667, LINC01567, NSMCE1-DT, XPO6, MAZ,
AC009133.4, MVP, ENSG00000238045, YPEL3, MAPK3, SEPHS2, ZNF764, ZNF785, AC093249.2, MIR762HG, AC135050.6, ITGAX, RUSF1, RUSF1-DT, LOC124903770, CHD9NB, CHD9, FTO, IRX6, ENSG00000260765, OGFOD1, NUDT21, AC026461.3, HERPUD1, CFAP69P1,
ADGRG1, LOC388282, MMP15, LINC02126, CDH5, LOC107984807, BEAN1-AS1, TPPP3, ATP6V0D1, ATP6V0D1-DT, RIPOR1, PSMB10, SLC12A4, SLC7A6, CDH3, CDH3-AS1, TANGO6, CHST4, ZNF821, AC009127.1, LDHD, NUDT7, LINC01229, MAFTRR, KLHL36,
ENSG00000260340, ZDHHC7, ENSG00000289932, FBXO31, ENSG00000260498, RNF166, CTU2, LINC00304, VPS9D1, ZNF276, TUBB3, AC092143.2, DRC4, URAHP, VPS53, ABR, MIR22HG, ENSG00000272911, ASPA, TRPV3, CTNS, SHPK, ENSG00000262304, GGT6, GLTPD2,
ENSG00000280254, PFN1, RABEP1, KDM6B, ENSG00000279174, MIR4521, MFSD6L, AC118755.1, SNHG29, ENSG00000277108, SNORD49A, ENSG00000290698, PLD6, SLC47A1, SPECC1, KSR1, ENSG00000273171, UNC119, ALDOC, BLTP2, PROCA1, SNORD4A, SNORD4B, SNORD42A, AC010761.1,
FAM222B, PHF12, CRYBA1, RNF135, AC138207.4, AC079336.1, ENSG00000266535, AC024610.2, ENSG00000263435, ENSG00000275688, CCL15, PIGW, MYO19, GPR179, SOCS7, AC006449.1, ENSG00000214546, TCAP, LRRC3C, AC090844.2, NR1D1, ENSG00000287644, CCR7, KRT10-AS1, KRTAP4-4,
KRT15, BECN1, PSME3, MIR6781, VAT1, AC003043.1, GPATCH8, AC015936.2, ENSG00000233483, ENSG00000267278, MAP3K14, ENSG00000270781, MIR6165, PPP1R9B, TMEM92-AS1, ENSG00000263199, LOC101927389, PCTP, SCPEP1, ENSG00000286732, MRPS23, CUEDC1, AC015813.1, ENSG00000286788, RNF43,
ENSG00000285897, GDPD1, TUBD1, RPS6KB1, ENSG00000267280, MRC2, ENSG00000279713, SMARCD2, TEX2, DDX5, CEP95, ENSG00000265883, ENSG00000264093, ENSG00000279361, LINC01482, LINC01483, KCNJ16, SOX9-AS1, SOX9, RNA5SP448, FDXR, ATP5PD, KCTD2, SLC16A5, MYO15B,
SNORD1B, SNORD1A, MXRA7, SEPTIN9, USP36, LINC01979, AC116025.2, ENSG00000278200, ENSG00000289140, PDE6G, PPP1R27, SLC16A3, CLUL1, DLGAP1-AS5, ENSG00000266955, AP005482.2, ESCO1, AC011731.1, NPC1, TTC39C, TTR, DSG2-AS1, MIR924HG, RPL17P45, AC091151.5,
ST8SIA5, ST8SIA5-DT, ENSG00000280335, DYM, AC100778.1, AC100778.4, ACAA2, SCARNA17, ENSG00000267322, RNU6-219P, AC064801.1, LINC01909, LOC100421257, AC079070.1, AC018529.1, MADCAM1, HCN2, MISP, PTBP1, STK11, AC005330.1, C19orf25, MIR1227, MIR7850, TLE2,
MIR637, AC016586.1, PLIN3, LOC101928844, FUT3, NDUFA11, ENSG00000267740, TRIP10, GPR108, FCER2, TIMM44, AC010336.8, FBXL12, C3P1, ICAM3, RAVER1, LDLR, ELAVL3, ZNF763, ENSG00000257355, ZNF878, ZNF44, ZNF791, JUNB, PRDX2,
THSD8, ENSG00000267582, RFX1, AC022098.4, PALM3, GIPC1, TECR, DNAJB1, MIR639, NDUFB7, OR7C1, OR7A5, CASP14, ENSG00000290595, TMEM38A, JAK3, IQCN, FKBP8, RN7SL70P, LPAR2, GPI, ZNF302, SCGB2B2, ENSG00000279329, ZNF181,
AC020910.5, SCN1B, HPN, FXYD3, MAG, ZBTB32, C19orf33, YIF1B, CATSPERG, ECH1, ENSG00000269172, MIR641, BLVRB, SPTBN4, RAB4B, ENSG00000171570, EGLN2, CYP2S1, ERF, ENSG00000268643, ENSG00000213904, CEACAM1, ZNF576, IRGQ, SRRM5,
APOC2, CLPTM1, NKPD1, CKM, PPP5C, DACT3-AS1, GYS1, RUVBL2, RPL13A, PNKP, ASPDH, KLK15, ENSG00000267905, ETFB, AC008750.5, ZNF480, AC010320.3, ZNF320, NDUFA3, OSCAR, ZNF805, ZNF551, ENSG00000269026, ZNF8-ERVK3-1, ZNF8-DT,
ZNF8, ZNF446, AC012313.7, FAM110C, LINC01875, AC144450.1, ALLC, ENSG00000232835, AC010729.2, ID2, IAH1, RRM2, GREB1, RNU2-13P, RNA5SP85, LAPTM4A, ENSG00000223734, PUM2, RPS13P4, AC015977.2, IFT172, CCDC121, GPN1, LBH, CAPN13,
CYP1B1, ENSG00000235009, GALM, ENSG00000227028, COX7A2L, AC093732.2, STON1, MTIF2, B3GNT2, ENSG00000289943, LOC105369167, NFU1, GMCL1, PCBP1-AS1, MCEE, MPHOSPH10, EMX1, SFXN5, PRADC1, MTHFD2, NECAP1P2, RTKN, LOC102724482, ENSG00000186854, GGCX,
VAMP8, SFTPB, POLR1A, PTCD3, MRPL35, KDM3A, RNU6-1168P, RPIA, EIF2AK3, STARD7, ENSG00000204685, KANSL3, MGAT4A, TSGA10, AC079447.1, C2orf15, AC108868.1, AC114776.1, ZC3H6, TTL, ENSG00000231747, PAX8, NCKAP5-AS2, MGAT5, ENSG00000224043,
HNMT, ENSG00000229131, LYPD6B, AC104777.1, ENSG00000234272, RPRM, PKP4, CCDC148, PKP4-AS1, AC008063.2, COBLL1, AC019197.1, MIR4774, DHRS9, GPR155, ENSG00000226853, PPIAP67, ZNF385B, OSGEPL1, OSGEPL1-AS1, LINC01825, SF3B1, COQ10B, ORC2, ENSG00000183308,
FLACC1, NDUFS1, EEF1B2, LINC00607, DIRC3, MIR6809, CNPPD1, ENSG00000290093, AC009955.4, STK11IP, SLC19A4P, SP140L, PSMD1, COPS7B, DGKD, AC114812.2, AC097713.3, ESPNL, ILKAP, COPS9, GPR35, SRXN1, SDCBP2, SIRPA, AL359916.1,
UBOX5-AS1, CENPB, PANK2, ENSG00000229539, ADRA1D, CRLS1, KIF16B, ENSG00000202260, SLC24A3-AS1, GZF1, ENSG00000286117, ACSS1, ENSG00000236542, CCM2L, POFUT1, PLAGL2, KIF3B, ENSG00000287850, CDK5RAP1, ENSG00000288878, FER1L4, SCAND1, AL035420.1, NORAD, ENSG00000232406,
MTCL2, RBL1, AL136172.1, PPP1R16B, PLCG1, PLCG1-AS1, GDAP1L1, YWHAB, AL008725.1, STK4, STK4-DT, AL021578.1, SDC4, TNNC2, SNX21, EYA2, ENSG00000289895, RPL35AP, SULF2, KCNB1, SLC9A8, PELATON, ZFP64, CYP24A1, PFDN4,
MIMS2, AURKA, CSTF1, PCK1, PMEPA1, LINC01742, ENSG00000215440, NELFCD, ENSG00000285091, ATP5F1E, ENSG00000289837, ZNF831, ENSG00000228340, MIR3195, PSMA7, ENSG00000275437, MRGBP, PTK6, AL121829.2, ABHD16B, TCEA2, ENSG00000226580, ENSG00000271486, ATP5PF, GABPA,
AP001596.1, LINC00189, GART, ATP5PO, ENSG00000249209, KCNE1, RCAN1, RUNX1-AS1, MX1, ENSG00000184012, LINC00112, LINC00479, ENSG00000289322, TFF1, PDXK, TMEM97P1, ENSG00000288593, LINC01634, TRMT2A, RANBP1, ENSG00000253822, AC253536.3, LHFPL7, KIAA1671, CRYBB1,
Z93930.2, LIF-AS1, SEC14L2, INPP5J, PRR14L, LINC01399, MYH9, PDGFB, SYNGR1, ENSG00000261202, RANGAP1, PHF5A, ACO2, CSDC2, LOC105373044, SAMM50, ENSG00000224856, TRMU, CERK, TAFA5, MOV10L1, CRBN, ITPR1, ITPR1-DT, LOC124906209,
EDEM1, AC026202.3, ENSG00000227110, EMC3, ENSG00000291224, TMEM40, IQSEC1, COLQ, ANKRD28, ENSG00000228956, ENSG00000265028, ENSG00000272554, ENSG00000223968, CMC1, RBMS3-AS2, GPD1L, ACAA1, GORASP1, TTC21A, AC099541.1, TRAK1, ZBTB47, ENSG00000230084, AC006058.3, ZNF852,
ENSG00000186448, ENSG00000233509, LARS2, LZTFL1, CCR5, ALS2CL, TREX1, COL7A1, UQCRC1, USP4, APEH, IP6K1, SEMA3B, HYAL3, NAA80, HYAL1, RNA5SP131, MANF, ENSG00000288988, ABHD14B, ENSG00000272762, ENSG00000285685, ENSG00000242849, PHF7, BAP1,
UQCC5, SPCS1, CACNA2D3-AS1, ARHGEF3, AC097358.2, AC137936.1, DNASE1L3, PSMD6, PRICKLE2, PRICKLE2-DT, NSUN3, DHFR2, AC110491.1, ABI3BP, ATG3, ATP6V1A, NAA50, AC108693.2, ARHGAP31-AS1, GSK3B, MIR5092, SLC41A3, LOC124909425, ALDH1L1-AS1, AC063919.2,
UROC1, PRR23E, LINC01471, RAB7A, ENSG00000289351, COPG1, TMCC1, CDV3, TOPBP1, ENSG00000291042, ANAPC13, CEP63, ENSG00000288700, DBR1, CLSTN2, SPSB4, ZBTB38, AC117383.1, GK5, DIPK2A, PLOD2, WWTR1-AS1, AADACP1, AC068985.1, ENSG00000227709,
ENSG00000240875, LXN, AC080013.3, GOLIM4, AC069243.1, AC007849.1, TERC, Telomerase-vert, PLD1, NCEH1, NAALADL2, SNHG33, ABCC5, THPO, KNG1, ATP13A5, OPA1, EEF1A1P23, XXYLT1, TNK2, PCYT1A, ENSG00000289983, SLC26A1, GRK4, DOK7,
STX18, STX18-AS1, TADA2B, WDR1, RNA5SP155, CPEB2-DT, PROM1, LAP3, ENSG00000250039, SOD3, SMIM20, PDS5A, RBM47, ENSG00000289761, LIMCH1, AC108050.1, TMEM33, ENSG00000249771, LOC105374428, LRRC66, ENSG00000283156, ENSG00000290817, UBA6, UBA6-DT, ENSG00000215110,
UTP3, DCK, COX18, CXCL5, ENSG00000287037, MTHFD2L, ENSG00000249942, G3BP2, USO1, NUP54, ENSG00000286074, ENSG00000270244, RASGEF1B, WDFY3, FAM13A, EIF4E, AC004069.1, RNU6-733P, RPL34, RPL34-DT, ELOVL6, TUBB8P3, NEUROG2, NEUROG2-AS1, HSPA4L,
PABPC4L, NDUFC1, NAA15, MGST2, ENSG00000196951, IL15, INPP4B, MIR4799, DCLK2, RNU7-194P, RPS3A, AC097375.5, TRIM2, ENSG00000288637, RNU6-1196P, ENSG00000278880, ENSG00000287226, GASK1B, TMEM144, CDKN2AIP, ENSG00000271538, ENSG00000254233, ACSL1, ENSG00000249679, COPS3P1,
ICE1, ICE1-DT, MTRR, FASTKD3, CTNND2, RNU6-1079P, TTC23L, TTC23L-AS1, RAD1, BRIX1, SPEF2, ENSG00000250629, TTC33, CCDC152, HMGCS1, TMEM267, AC114956.3, NNT, ENSG00000248092, MRPS30, MRPS30-DT, AC008966.2, MOCS2, MOCS2-DT, PDE4D,
ELOVL7, TRIM23, TRAPPC13, SHLD3, SREK1, AC025442.1, MAST4, AC093523.1, KGD4, JMY, HOMER1, FAM151B, FAM151B-DT, CKMT2, ENSG00000250156, AC123595.1, GLRX, AC008592.2, STARD4, STARD4-AS1, PGGT1B, AC008494.3, LOC105379130, PPIC, ENSG00000249996,
GRAMD2B, C5orf63, ENSG00000279446, HINT1, RAPGEF6, RNA5SP192, GDF9, UQCRQ, ENSG00000250244, LINC01843, CATSPER3, NPY6R, PKD2L2, ENSG00000250159, MZB1, WDR55, SH3RF2, GRXCR2, LARS1, AC008627.1, HTR4, CSNK1A1, AC022100.1, ENSG00000286331, ENSG00000254333,
SYNPO-AS2, HMMR, NUDCD2, LINC01366, ENSG00000253348, LOC105377727, BNIP1, ENSG00000253172, LINC01484, LOC107986482, LINC01411, ENSG00000250256, SFXN1, UNC5A, RMND5B, BTNL9, LINC01962, ENSG00000250222, GMDS, GMDS-DT, LINC01600, LINC02521, RPS25P7, ECI2, ECI2-DT,
AL136309.4, MIR7853, MIR5683, AL139095.5, NEDD9, ENSG00000271888, JARID2-AS1, CAP2, AL022726.1, AL158198.2, E2F3, ARMH2, LINC02980, H3C1, H4C1, ENSG00000234816, H2BC3, H1-4, ENSG00000291338, H3C6, H2AC10P, H2BC10, ENSG00000290789, LOC101928743, H4C9,
H3C10, H2BC15, H2AC15, ENSG00000224157, ENSG00000229281, FLOT1, ENSG00000272273, RN7SL353P, C6orf47, ENSG00000289637, SLC39A7, RXRB, TAPBP, ZBTB22, BLTP3A, ZNF76, PNPLA1, CPNE5, DAAM2-AS1, PRICKLE4, BYSL, MED20, ENSG00000288721, GUCA1A, MRPL2,
KLC4, ENSG00000288564, CAPN11, ENSG00000225730, C6orf141, CRISP3, RPS15AP20, ENSG00000289276, GSTA3, ELOVL5, LRRC1-DT, SCAT8, LINC00472, NT5E, ENSG00000280232, SNX14, SNHG5, ENSG00000213204, CFAP206, PNRC1, PNRC1-DT, USP45, PREP, ENSG00000286084, ENSG00000284999,
CD24, ENSG00000234206, ENSG00000286691, AMD1, REV3L, TRAF3IP2-AS1, ENSG00000289925, AL138830.1, RWDD1, ENSG00000289304, SLC35F1, ECHDC1, KIAA0408, LAMA2, AL583803.1, RPL21P67, SLC18B1, SLC2A12, LINC01010, AL360178.2, BCLAF1, LOC124900217, AIG1, AL023806.2, STXBP5-AS1,
PLEKHG1, TIAM2, AL627422.2, RSPH3, TAGAP-AS1, ACAT2, SOD2-OT1, LOC102724087, ENSG00000286805, AL031121.3, RN7SL366P, ENSG00000112541, LOC101929614, CHST12, LINC02983, CYTH3, SCIN, LOC107986768, ARL4A, ENSG00000271253, ETV1, TOMM7, ENSG00000286703, LOC100506236, HOXA11,
HOXA11-AS, ENSG00000273961, ENSG00000278334, CREB5, SCRN1, ENSG00000196295, LSM5, ELMO1-AS1, EPDR1, LOC124901619, URGCP, URGCP-MRPS24, PURB, FASTKD4, ENSG00000290107, LOC105375268, COBL, ENSG00000229064, GUSB, LIMK1, TMEM120A, AC003988.1, SEMA3C, DBF4, SLC25A40,
TEX47, AC079760.1, CDK6, ENSG00000278388, PPP1R9A-AS1, PDK4, ENSG00000231170, ENSG00000275834, ATP5MF, ATP5MF-PTCD1, ZBED8L, ZSCAN21, NYAP1, AC092849.3, TFR2, LOC105375448, LOC100419644, LINC03189, GPR37, GRM8-AS1, GCC1, AC084864.1, CPA4, MKLN1, PODXL,
CREB3L2, RNU6-85P, TAS2R40, AC073342.2, CUL1, AC005229.4, KRABD3, ZNF775, AOC1, CDK5, AC099552.3, AC099552.5, INSIG1, INSIG1-DT, ESYT2, TRMT9B, DLC1, MICU3, ENSG00000289225, SLC7A2, AP006248.6, MTUS1, MTUS1-DT, FGL1, NUDT18,
SLC39A14, TNFRSF10B-AS1, EPHX2, ERLIN2, LOC102723701, KAT6A, SLC20A2, MCM4, PRKDC, AC064807.2, RB1CC1, ENSG00000288818, LYPLA1, MRPL15, CHCHD7, PLAG1, LINC01602, AC091173.1, AC104012.1, LOC101926908, STAU2-AS1, DSTNP3, LINC01607, ENSG00000254331, OTUD6B,
OTUD6B-AS1, TRIQK, TMEM67, ENSG00000261437, MTDH, AP002982.2, POP1, RIDA, OSR2, ANKRD46, AP001208.1, ENSG00000253633, ENSG00000253320, RPL5P24, NUDCD1, ENY2, RNA5SP276, DSCC1, AC091563.1, AC016405.1, TBC1D31, LOC124902101, NTAQ1, ATAD2, AC135166.1,
ENSG00000250727, LINC00964, MRS2P1, CASC8, AC103718.1, ENSG00000289316, ENSG00000289050, RPL23AP56, CHRAC1, ENSG00000279786, AC104417.2, ENSG00000291308, EEF1D, TIGD5, AC105219.2, MROH1, ZFTRAF1, AC084125.1, LRRC24, AK3, AL353151.2, NFIB-AS1, TUBB8P1, NDUFB6, UBE2R2,
UBAP1, DNAI1, FAM219A, RPP25L, PIGO, PIGO-AS1, OR13J1, ENSG00000225639, RECK, ENSG00000278988, FRMD3, QNG1, NXNL2, GADD45G, AL355607.1, AUH, ENSG00000290644, FAM120AOS, PTPDC1, MIRLET7F1, MIRLET7A1, AL133477.3, CDC14B, RAD23B, RNU6-492P,
ENSG00000227482, AMBP, ENSG00000230284, TNFSF15, RAB14, DAB2IP, TTLL11, STRBP, AL162724.1, NEK6, AL445222.1, AK1, GOLGA2, SLC27A4, TMSB4XP4, ODF2, NUP188, DOLK, LINC01503, FIBCD1, UBAC1, CCDC187, GPSM1, DIPK1B, FBXW5,
C8G, UAP1L1, MT-TT, MT-TP, STS, PUDP, MIR4767, ENSG00000285679, PDHA1, LINC03099, SLC9A7, UBA1, KDM5C, PHF8, AMER1, AL356317.2, COX6CP12, XKRX, BTK, RPL36A, RPL36A-HNRNPH2, ZMAT1, MORF4L2, ENSG00000231154, DNAAF6,
NUP62CL, AIFM1, AL139234.1, HS6ST2, PLAC1, RBMX, SNORD61, LOC124905237, ZNF185, DUSP9, PLXNB3, IDH3G, SSR4, ATP6AP1, ATP6AP1-DT, FAM3A, IKBKG
